GO term: regulation of myeloid cell differentiation
Species: Xenopus tropicalis
Database: Gene Ontology annotations
Description: Any process that modulates the frequency, rate or extent of myeloid cell differentiation.
Identifier: GO:0045637
Parent terms: is a regulation of hemopoiesis
Regulates: regulates myeloid cell differentiation
Child terms with annotated genes: regulation of myeloid leukocyte differentiation (9); negative regulation of myeloid cell differentiation (7); positive regulation of myeloid cell differentiation (7); regulation of erythrocyte differentiation (1); regulation of megakaryocyte differentiation (3)
Aspect: biological process
Evidence codes: IBA biological aspect of ancestor; IEA electronic annotation

Genes annotated directly (3):
- mafb (v-maf avian musculoaponeurotic fibrosarcoma oncogene homolog B): involved in, IBA
- rbm15 (RNA binding motif protein 15): acts upstream of or within, IEA
- zfpm1 (zinc finger protein, FOG family member 1): acts upstream of or within, IEA

Further genes annotated to more specific terms (15):
- csf3 (colony stimulating factor 3)
- ctr9 (CTR9 homolog, Paf1/RNA polymerase II complex component)
- fbn1 (fibrillin 1)
- fbxw7 (F-box and WD repeat domain containing 7)
- gpr137b (G protein-coupled receptor 137B)
- il34 (interleukin 34)
- inpp5d (inositol polyphosphate-5-phosphatase D)
- mturn (maturin, neural progenitor differentiation regulator homolog (Xenopus))
- p4htm (prolyl 4-hydroxylase, transmembrane (endoplasmic reticulum))
- pithd1 (PITH (C-terminal proteasome-interacting domain of thioredoxin-like) domain containing 1)
- prmt1 (protein arginine methyltransferase 1)
- tesc (tescalcin)
- tmem178a (transmembrane protein 178A)
- tmem64 (transmembrane protein 64)
- tnfsf11 (TNF superfamily member 11)
